Organism: Xenopus laevis
Source: Gene Ontology annotations
Aspect: biological process
Evidence codes: IMP mutant phenotype

Genes annotated directly (1):
- lrp2.L (LDL receptor related protein 2 L homeolog): acts upstream of or within positive effect, IMP (part of neural tube closure) PMID:33500317

GO term: neural fold hinge point formation
The formation of the median and lateral hinge points in the neural folds. These are created by apical constriction and basal expansion of the underlying neural cells. The median hinge point extends for the entire length of the neural tube, and the lateral hinge points do not form in the spinal cord region of the neural tube.
Identifier: GO:0021504
Parent terms: is a anatomical structure formation involved in morphogenesis; part of neural fold bending
